Organism: Homo sapiens
Source: miEAA, miRPathDB GO Cellular component mature

microRNAs (4):
hsa-miR-6817-3p, hsa-miR-6867-5p, hsa-miR-6873-3p, hsa-miR-7110-3p

microRNA set: GABA-ergic synapse
